Ichthyosis
Homo sapiens, Harmonizome dataset DISEASES Curated Gene-Disease Association Evidence Scores 2025

An abnormality of the skin characterized the presence of excessive amounts of dry surface scales on the skin resulting from an abnormality of keratinization. (Human Phenotype Ontology, HP_0008064)

Set type: disease
Association: gene-disease associations by integrating evidence from manual literature curation
Measurement: association by literature curation

Genes (12):
ALOX12B CASP14 LIPN TGM1 ABCA12 KRT10 KRT1 CERS3 NIPAL4 CYP4F22 ALOXE3 PNPLA1
